# guanidinoacetate methyltransferase deficiency

Organism: Danio rerio
Source: Alliance of Genome Resources disease annotations
Evidence codes: IEA electronic annotation

A cerebral creatine deficiency syndrome that is characterized by severe intellectual disability, seizures, speech problems and involuntary movements, has material basis in homozygous or compound heterozygous mutation in the GAMT gene on chromosome 19p13.

Associated genes (1):
- gamt (guanidinoacetate N-methyltransferase): implicated via orthology, IEA based on GAMT (Hsa), Gamt (Mmu)

Identifier: DOID:0050799
Synonyms: CCDS2; cerebral creatine deficiency syndrome 2; creatine deficiency syndrome due to GAMT deficiency; DEFICIENCY OF GUANIDINOACETATE METHYLTRANSFERASE; GAMT deficiency
Parent terms: is a cerebral creatine deficiency syndrome; is a movement disease; is a Language Development Disorders
